Kdm1a (lysine (K)-specific demethylase 1A) (part 1 of 5)
Mus musculus, TFLink, small- and large-scale evidence

Targets (14556):
1110004F10Rik, 1500011B03Rik, 1600014C23Rik, 1700001O22Rik, 1700010I14Rik, 1700012B07Rik, 1700018B08Rik, 1700020L13Rik, 1700020N01Rik, 1700028K03Rik, 1700029H14Rik, 1700056E22Rik, 1700064H15Rik, 1700069L16Rik, 1700102P08Rik, 1700109H08Rik, 1700123K08Rik, 1810010H24Rik, 1810024B03Rik, 1810049J17Rik, 1810062G17Rik, 2010109A12Rik, 2010315B03Rik, 2200002D01Rik, 2200002J24Rik,
2210016L21Rik, 2210418O10Rik, 2310009B15Rik, 2310022A10Rik, 2310033P09Rik, 2310057M21Rik, 2310061I04Rik, 2410002F23Rik, 2410137M14Rik, 2510039O18Rik, 2610008E11Rik, 2610021A01Rik, 2610318N02Rik, 2700049A03Rik, 2810021J22Rik, 2810408A11Rik, 2900026A02Rik, 3110001I22Rik, 3110070M22Rik, 3110082J24Rik, 3300002I08Rik, 3425401B19Rik, 4833439L19Rik, 4921504E06Rik, 4930404H24Rik,
4930408O17Rik, 4930444P10Rik, 4930447C04Rik, 4930469K13Rik, 4930503L19Rik, 4930507D05Rik, 4930518I15Rik, 4930519G04Rik, 4930519P11Rik, 4930522L14Rik, 4930523C07Rik, 4930524J08Rik, 4930535I16Rik, 4930544D05Rik, 4930544L04Rik, 4930550C14Rik, 4930558K02Rik, 4930583I09Rik, 4931422A03Rik, 4933406P04Rik, 4933408J17Rik, 4933415A04Rik, 4933424G06Rik, 4933427D06Rik, 4933427D14Rik,
4933428G20Rik, 4933430I17Rik, 5730507C01Rik, 5730522E02Rik, 5730596B20Rik, 6030469F06Rik, 6330409D20Rik, 6430548M08Rik, 6430550D23Rik, 6820408C15Rik, 8030441M13Rik, 8030474K03Rik, 9030612E09Rik, 9130008F23Rik, 9130213A22Rik, 9130230L23Rik, 9230112D13Rik, 9430015G10Rik, 9430097D07Rik, 9530068E07Rik, A130051J06Rik, A130057D12Rik, A2m, A330017A19Rik, A430033K04Rik,
A4galt, A530084C06Rik, A630001G21Rik, A630010A05Rik, A630023A22Rik, A630095N17Rik, A730049H05Rik, A730061H03Rik, A730071L15Rik, A830005F24Rik, A930002H24Rik, A930003A15Rik, A930004D18Rik, A930033H14Rik, AA474408, AA986860, Aaas, Aacs, Aadacl2, Aadat, Aagab, Aak1, Aamdc, Aamp, Aar2,
Aars1, Aars2, Aarsd1, Aasdh, Aasdhppt, Aatf, Aatk, AB124611, Abat, Abca1, Abca14, Abca15, Abca17, Abca2, Abca3, Abca4, Abca5, Abca7, Abca8b, Abca9, Abcb10, Abcb1b, Abcb4, Abcb6, Abcb7,
Abcb8, Abcb9, Abcc1, Abcc10, Abcc3, Abcc4, Abcc5, Abcc9, Abcd1, Abcd2, Abcd3, Abcd4, Abce1, Abcf1, Abcf2, Abcf3, Abcg1, Abcg2, Abcg3, Abcg4, Abcg8, Abhd10, Abhd11, Abhd12, Abhd13,
Abhd14a, Abhd14b, Abhd15, Abhd16a, Abhd17a, Abhd17b, Abhd17c, Abhd18, Abhd2, Abhd3, Abhd4, Abhd5, Abhd6, Abhd8, Abi1, Abi2, Abi3, Abi3bp, Abitram, Abl1, Abl2, Ablim1, Ablim2, Ablim3, Abr,
Abra, Abracl, Abraxas1, Abraxas2, Abt1, Abtb1, Abtb2, Abtb3, Acaa1a, Acaa2, Acaca, Acacb, Acad10, Acad11, Acad12, Acad8, Acad9, Acadl, Acadm, Acads, Acadsb, Acadvl, Acan, Acap1, Acap2,
Acap3, Acat1, Acat2, Acbd3, Acbd4, Acbd5, Acbd6, Acbd7, Accs, Acd, Ace, Acer2, Acer3, Ache, Acin1, Ackr3, Ackr4, Acly, Acmsd, Aco1, Aco2, Acot1, Acot11, Acot12, Acot13,
Acot2, Acot4, Acot6, Acot7, Acot8, Acot9, Acox1, Acox3, Acoxl, Acp1, Acp2, Acp5, Acp6, Acp7, Acrbp, Acsbg1, Acsf2, Acsf3, Acsl1, Acsl3, Acsl4, Acsl6, Acss1, Acss2, Acta2,
Actb, Actg1, Actg2, Actl6a, Actl6b, Actl9, Actn1, Actn2, Actn3, Actn4, Actr10, Actr1a, Actr1b, Actr2, Actr3, Actr3b, Actr5, Actr6, Actr8, Actrt3, Acvr1, Acvr1b, Acvr1c, Acvr2a, Acvr2b,
Acvrl1, Acy1, Acy3, Acyp1, Acyp2, Ada, Adad1, Adad2, Adam10, Adam11, Adam12, Adam15, Adam17, Adam19, Adam2, Adam22, Adam23, Adam30, Adam32, Adam33, Adam5, Adam8, Adam9, Adamts1, Adamts10,
Adamts13, Adamts14, Adamts17, Adamts18, Adamts19, Adamts2, Adamts20, Adamts3, Adamts4, Adamts5, Adamts6, Adamts7, Adamts8, Adamts9, Adamtsl2, Adamtsl3, Adamtsl4, Adamtsl5, Adap1, Adap2, Adar, Adarb1, Adarb2, Adat1, Adat2,
Adat3, Adck1, Adck2, Adck5, Adcy1, Adcy2, Adcy3, Adcy5, Adcy7, Adcy8, Adcy9, Adcyap1, Add1, Add3, Adgb, Adgra1, Adgra2, Adgra3, Adgrb1, Adgrb2, Adgrb3, Adgrd1, Adgre4, Adgre5, Adgrf1,
Adgrf2, Adgrg1, Adgrg2, Adgrg5, Adgrg6, Adgrl1, Adgrl2, Adgrl3, Adgrv1, Adh5, Adh7, Adhfe1, Adi1, Adipoq, Adipor1, Adipor2, Adk, Adm, Adm2, Adnp, Adnp2, Ado, Adora1, Adora2a, Adora2b,
Adpgk, Adprh, Adprhl1, Adprm, Adprs, Adra1a, Adra1b, Adra1d, Adra2b, Adrb1, Adrb2, Adrm1, Adsl, Adss1, Adss2, Adtrp, Aebp1, Aebp2, Aen, Afap1, Afap1l1, Afap1l2, Afdn, Aff1, Aff4,
Afg1l, Afg2a, Afg3l1, Afg3l2, Afmid, Afp, Aftph, Aga, Agap1, Agap3, Agbl2, Agbl3, Agbl4, Agbl5, Agfg1, Agfg2, Aggf1, Agk, Agl, Ago1, Ago2, Ago3, Ago4, Agpat1, Agpat2,
Agpat3, Agpat4, Agpat5, Agps, Agrn, Agrp, Agtpbp1, Agtr1a, Agtrap, Agxt, Ahctf1, Ahcy, Ahcyl1, Ahcyl2, Ahdc1, Ahi1, Ahnak, Ahnak2, Ahrr, Ahsa1, Ahsa2, Ahsg, AI854703, AI987944, Aida,
Aif1l, Aifm1, Aifm2, Aifm3, Aig1, Aim2, Aimp1, Aimp2, Aip, Aipl1, Aire, Airim, Ajap1, Ajm1, Ajuba, Ak1, AK157302, Ak2, Ak3, Ak4, Ak5, Ak6, Ak7, Ak8, Ak9,
Akain1, Akap1, Akap10, Akap11, Akap12, Akap13, Akap17b, Akap5, Akap7, Akap8, Akap8l, Akap9, Akip1, Akirin1, Akirin2, Akna, Aknad1, Akr1a1, Akr1b1, Akr1b10, Akr1c12, Akr1c13, Akr1c14, Akr1e1, Akr7a5,
Akt1, Akt1s1, Akt2, Akt3, Aktip, Alad, Alas1, Alcam, Aldh16a1, Aldh18a1, Aldh1a2, Aldh1a3, Aldh1b1, Aldh1l1, Aldh1l2, Aldh2, Aldh3a1, Aldh3a2, Aldh3b1, Aldh4a1, Aldh5a1, Aldh6a1, Aldh7a1, Aldh9a1, Aldoa,
Aldoart2, Aldoc, Alg1, Alg10, Alg11, Alg12, Alg13, Alg14, Alg2, Alg3, Alg5, Alg6, Alg8, Alg9, Alk, Alkal1, Alkal2, Alkbh1, Alkbh2, Alkbh3, Alkbh4, Alkbh5, Alkbh6, Alkbh7, Alkbh8,
Alms1, Alox12b, Alox12e, Alox5, Alox5ap, Aloxe3, Alpk1, Alpk3, Alpl, Als2, Als2cl, Alyref, Alyref2, Alyreffm1, Amacr, Ambp, Ambra1, Amd1, Amdhd1, Amdhd2, Amer1, Amer2, Amer3, Amfr, Amigo1,
Amigo2, Amigo3, Ammecr1, Ammecr1l, Amn, Amn1, Amot, Amotl1, Amotl2, Ampd2, Ampd3, Amph, Amt, Amz1, Amz2, Anapc1, Anapc10, Anapc11, Anapc13, Anapc15, Anapc16, Anapc2, Anapc4, Anapc5, Anapc7,
Ang, Ang2, Angel1, Angel2, Angpt1, Angpt2, Angptl2, Angptl4, Ank, Ank1, Ank2, Ank3, Ankef1, Ankfy1, Ankhd1, Ankib1, Ankle1, Ankle2, Ankmy2, Ankra2, Ankrd1, Ankrd10, Ankrd12, Ankrd13a, Ankrd13b,
Ankrd13c, Ankrd13d, Ankrd16, Ankrd17, Ankrd2, Ankrd23, Ankrd24, Ankrd26, Ankrd27, Ankrd28, Ankrd29, Ankrd33, Ankrd33b, Ankrd34a, Ankrd34b, Ankrd35, Ankrd37, Ankrd39, Ankrd40, Ankrd42, Ankrd44, Ankrd45, Ankrd46, Ankrd50, Ankrd52,
Ankrd54, Ankrd55, Ankrd6, Ankrd60, Ankrd63, Ankrd9, Anks1, Anks1b, Anks3, Anks6, Ankzf1, Anln, Ano1, Ano10, Ano3, Ano4, Ano5, Ano6, Ano7, Ano8, Ano9, Anp32a, Anp32b, Anp32e, Anpep,
Antkmt, Antxr1, Antxr2, Anxa1, Anxa11, Anxa2, Anxa3, Anxa4, Anxa5, Anxa6, Anxa7, Anxa8, Aoah, Aoc1, Aopep, Aox1, Aox3, Ap1ar, Ap1b1, Ap1g1, Ap1g2, Ap1m1, Ap1m2, Ap1s1, Ap1s2,
Ap1s3, Ap2a1, Ap2a2, Ap2b1, Ap2m1, Ap2s1, Ap3b1, Ap3b2, Ap3d1, Ap3m1, Ap3m2, Ap3s1, Ap3s2, Ap4b1, Ap4e1, Ap4m1, Ap4s1, Ap5b1, Ap5m1, Ap5s1, Ap5z1, Apaf1, Apba1, Apba2, Apba3,
Apbb1, Apbb1ip, Apbb2, Apbb3, Apc, Apc2, Apcdd1, Apeh, Apela, Apex1, Apex2, Aph1a, Aph1b, Aph1c, Api5, Apip, Aplf, Aplp1, Aplp2, Apmap, Apobec1, Apobec3, Apobr, Apoc1, Apoc2,
Apoc4, Apod, Apoe, Apoh, Apol10b, Apol6, Apol7a, Apol7e, Apold1, Apon, Apoo, Apool, App, Appbp2, Appl1, Appl2, Aprt, Aptx, Aqp1, Aqp11, Aqp3, Aqp5, Aqp7, Aqp9, Aqr,
Araf, Arap1, Arap2, Arap3, Arb2a, Arc, Arcn1, Areg, Arel1, Arf1, Arf2, Arf3, Arf4, Arf5, Arf6, Arfgap1, Arfgap2, Arfgap3, Arfgef1, Arfgef2, Arfgef3, Arfip1, Arfip2, Arfrp1, Arg1,
Arg2, Arglu1, Arhgap1, Arhgap10, Arhgap11a, Arhgap12, Arhgap15, Arhgap17, Arhgap18, Arhgap19, Arhgap20, Arhgap21, Arhgap22, Arhgap23, Arhgap24, Arhgap25, Arhgap26, Arhgap27, Arhgap28, Arhgap29, Arhgap30, Arhgap31, Arhgap32, Arhgap33, Arhgap35,
Arhgap39, Arhgap4, Arhgap44, Arhgap45, Arhgap6, Arhgap8, Arhgap9, Arhgdia, Arhgdib, Arhgdig, Arhgef1, Arhgef10, Arhgef10l, Arhgef11, Arhgef12, Arhgef15, Arhgef16, Arhgef17, Arhgef18, Arhgef19, Arhgef2, Arhgef25, Arhgef26, Arhgef28, Arhgef3,
Arhgef37, Arhgef39, Arhgef4, Arhgef40, Arhgef5, Arhgef6, Arhgef7, Arhgef9, Arid1a, Arid1b, Arid2, Arid3a, Arid3b, Arid3c, Arid4a, Arid4b, Arid5a, Arid5b, Arih1, Arih2, Ark2c, Ark2n, Arl1, Arl10, Arl11,
Arl13b, Arl14ep, Arl15, Arl16, Arl2, Arl2bp, Arl3, Arl4a, Arl4c, Arl4d, Arl5a, Arl5b, Arl5c, Arl6, Arl6ip1, Arl6ip4, Arl6ip5, Arl6ip6, Arl8a, Arl8b, Armc1, Armc10, Armc12, Armc2, Armc3,
Armc5, Armc6, Armc7, Armc8, Armc9, Armcx1, Armcx2, Armcx3, Armcx4, Armcx5, Armcx6, Armh1, Armh3, Arnt, Arnt2, Arpc1a, Arpc1b, Arpc2, Arpc3, Arpc4, Arpc5, Arpc5l, Arpin, Arpp19, Arpp21,
Arrb1, Arrb2, Arrdc1, Arrdc2, Arrdc3, Arrdc4, Arsa, Arsb, Arsg, Arsi, Arsj, Arsk, Art2b, Art3, Art5, Artn, Arv1, Arvcf, Arx, Asah1, Asap1, Asap2, Asap3, Asb1, Asb13,
Asb15, Asb16, Asb2, Asb3, Asb4, Asb5, Asb6, Asb7, Asb8, Ascc1, Ascc2, Ascc3, Ascl1, Ascl2, Ascl4, Ascl5, Asf1a, Asf1b, Asgr1, Ash1l, Ash2l, Asic1, Asic2, Asic3, Asic5,
Asl, Asns, Asnsd1, Aspa, Asph, Asphd1, Asphd2, Aspm, Asprv1, Aspscr1, Asrgl1, Ass1, Aste1, Astl, Astn1, Asxl1, Asxl2, Asxl3, Atad1, Atad2, Atad2b, Atad3a, Atad5, Atat1, Atcay,
Ate1, Atf1, Atf2, Atf3, Atf4, Atf5, Atf6, Atf6b, Atf7, Atf7ip, Atf7ip2, Atg10, Atg101, Atg12, Atg13, Atg14, Atg16l1, Atg16l2, Atg2a, Atg2b, Atg3, Atg4a, Atg4b, Atg4c, Atg4d,
Atg5, Atg7, Atg9a, Atg9b, Atic, Atl1, Atl2, Atl3, Atm, Atmin, Atn1, Atoh7, Atoh8, Atosa, Atosb, Atox1, Atp10a, Atp10d, Atp11a, Atp11b, Atp11c, Atp12a, Atp13a1, Atp13a2, Atp13a3,
Atp1a1, Atp1a2, Atp1a3, Atp1b1, Atp1b2, Atp1b3, Atp23, Atp2a2, Atp2a3, Atp2b1, Atp2b2, Atp2b4, Atp2c1, Atp4a, Atp5f1a, Atp5f1b, Atp5f1c, Atp5f1d, Atp5f1e, Atp5if1, Atp5mc1, Atp5mc2, Atp5mc3, Atp5me, Atp5mf,
Atp5mg, Atp5mj, Atp5mk, Atp5pb, Atp5pd, Atp5pf, Atp5po, Atp6ap1, Atp6ap2, Atp6v0a1, Atp6v0a2, Atp6v0a4, Atp6v0b, Atp6v0c, Atp6v0d1, Atp6v0d2, Atp6v0e, Atp6v0e2, Atp6v1a, Atp6v1b1, Atp6v1b2, Atp6v1c1, Atp6v1c2, Atp6v1d, Atp6v1e1,
Atp6v1f, Atp6v1g1, Atp6v1g2, Atp6v1h, Atp7a, Atp7b, Atp8a1, Atp8a2, Atp8b1, Atp8b2, Atp8b3, Atp8b4, Atp8b5, Atp9a, Atp9b, Atpaf1, Atpaf2, Atpsckmt, Atr, Atraid, Atrip, Atrn, Atrnl1, Atrx, Atxn1,
Atxn1l, Atxn2, Atxn2l, Atxn3, Atxn7, Atxn7l1, Atxn7l2, Atxn7l3, Atxn7l3b, AU040320, AU041133, Auh, Aunip, Aup1, Aurka, Aurkaip1, Aurkb, Auts2, Aven, Avil, Avl9, Avpi1, AW146154, AW554918, Axdnd1,
Axin1, Axin2, Axl, AY074887, Azi2, Azin1, Azin2, B230217C12Rik, B230307C23Rik, B2m, B3galnt1, B3galnt2, B3galt1, B3galt2, B3galt4, B3galt5, B3galt6, B3gat3, B3glct, B3gnt2, B3gnt5, B3gnt7, B3gnt9, B430218F22Rik, B430305J03Rik,
B4galnt1, B4galnt2, B4galnt3, B4galnt4, B4galt1, B4galt2, B4galt3, B4galt4, B4galt5, B4galt6, B4galt7, B4gat1, B930094E09Rik, B9d1, B9d2, Baalc, Babam1, Babam2, Bacc1, Bace1, Bace2, Bach1, Bach2, Bad, Bag1,
Bag2, Bag3, Bag4, Bag5, Bag6, Bahcc1, Bahd1, Baiap2, Baiap2l1, Baiap2l2, Baiap3, Bak1, Bambi, Banf1, Bank1, Banp, Bap1, Bard1, Barhl1, Barhl2, Basp1, Batf, Batf2, Batf3, Bax,
Baz1a, Baz1b, Baz2a, Baz2b, BB014433, Bbc3, Bbip1, Bbof1, Bbs1, Bbs10, Bbs12, Bbs2, Bbs4, Bbs5, Bbs7, Bbs9, Bbx, BC024978, BC025920, BC029722, BC034090, BC035044, BC049762, BC051142, BC106179,
Bcam, Bcan, Bcap29, Bcap31, Bcar1, Bcar3, Bcas2, Bcas3, Bcat1, Bcat2, Bccip, Bcdin3d, Bche, Bckdha, Bckdhb, Bckdk, Bcl10, Bcl11a, Bcl11b, Bcl2, Bcl2a1d, Bcl2l1, Bcl2l11, Bcl2l12, Bcl2l13,
Bcl2l14, Bcl2l15, Bcl2l2, Bcl3, Bcl6, Bcl6b, Bcl7a, Bcl7b, Bcl7c, Bcl9, Bcl9l, Bclaf1, Bclaf3, Bcor, Bcorl1, Bcr, Bcs1l, Bdh1, Bdh2, Bdkrb1, Bdnf, Bdp1, Becn1, Begain, Bend3,
Bend4, Bend5, Bend6, Bend7, Best1, Bet1, Bet1l, Bex3, Bfar, Bfsp2, Bglap3, Bgn, Bhlha15, Bhlhb9, Bhlhe40, Bhlhe41, Bhmt2, Bicc1, Bicd1, Bicd2, Bicdl1, Bicdl2, Bid, Bik, Bin1,
Bin2, Bin3, Birc2, Birc3, Birc5, Birc6, Birc7, Bivm, Blcap, Blk, Blm, Blmh, Bloc1s1, Bloc1s2, Bloc1s3, Bloc1s4, Bloc1s5, Bloc1s6, Bltp1, Bltp3a, Bltp3b, Blvra, Blvrb, Blzf1, Bmal1,
Bmal2, Bmf, Bmi1, Bmp1, Bmp2, Bmp2k, Bmp6, Bmp7, Bmp8a, Bmp8b, Bmper, Bmpr1a, Bmpr1b, Bmpr2, Bms1, Bmyc, Bnc1, Bnc2, Bnip1, Bnip2, Bnip3, Bnip3l, Bnipl, Bod1, Bod1l,
Bok, Bola1, Bola2, Bola3, Boll, Bop1, Bora, Borcs5, Borcs6, Borcs7, Borcs8, Bpgm, Bphl, Bpi, Bpifb4, Bpifb5, Bpifc, Bpnt1, Bpnt2, Bptf, Braf, Brap, Brat1, Brca1, Brca2,
Brcc3, Brd1, Brd10, Brd2, Brd3, Brd4, Brd7, Brd8, Brd9, Brdt, Brf1, Brf2, Bri3, Bri3bp, Brinp2, Brinp3, Brip1, Brix1, Brk1, Brme1, Brms1, Brms1l, Brox, Brpf1, Brpf3,
Brsk1, Brsk2, Brwd1, Brwd3, Bscl2, Bsdc1, Bsg, Bsn, Bsnd, Bspry, Bst2, Bsx, Btaf1, Btbd1, Btbd10, Btbd16, Btbd18, Btbd19, Btbd2, Btbd3, Btbd6, Btbd7, Btbd8, Btbd9, Btc,
Btd, Btf3, Btf3l4, Btg1, Btg2, Btg3, Btla, Btn1a1, Btn2a2, Btnl1, Btnl10, Btnl9, Btrc, Bub1, Bub1b, Bub3, Bud13, Bud23, Bud31, Bysl, Bzw1, Bzw2, C130050O18Rik, C1d, C1galt1,
C1galt1c1, C1qa, C1qbp, C1qc, C1ql1, C1ql2, C1ql3, C1ql4, C1qtnf1, C1qtnf2, C1qtnf3, C1qtnf4, C1qtnf5, C1qtnf6, C1ra, C1rb, C1rl, C1s1, C2, C2cd2, C2cd2l, C2cd3, C2cd4c, C2cd5, C3,
C3ar1, C5ar2, C730034F03Rik, C8g, Ca10, Ca11, Ca13, Ca2, Ca3, Ca4, Ca5a, Ca5b, Ca6, Ca7, Ca9, Caap1, Cab39, Cab39l, Cabcoco1, Cabin1, Cables2, Cabp1, Cabp4, Cabyr, Cacfd1,
Cachd1, Cacna1a, Cacna1b, Cacna1c, Cacna1d, Cacna1e, Cacna1g, Cacna1h, Cacna1i, Cacna1s, Cacna2d1, Cacna2d2, Cacna2d3, Cacnb1, Cacnb2, Cacnb3, Cacnb4, Cacng1, Cacng2, Cacng3, Cacng4, Cacng5, Cacng7, Cacng8, Cactin,
Cacul1, Cacybp, Cad, Cadm1, Cadm2, Cadm3, Cadm4, Cadps, Cadps2, Cage1, Calb1, Calb2, Calca, Calcb, Calcoco1, Calcrl, Cald1, Calhm1, Calhm2, Calhm5, Calhm6, Calm1, Calm2, Calm3, Calml4,
Calr, Calr3, Calu, Caly, Camk1, Camk1d, Camk1g, Camk2a, Camk2b, Camk2d, Camk2g, Camk2n1, Camk2n2, Camkk1, Camkk2, Camkmt, Caml, Camp, Camsap1, Camsap2, Camsap3, Camta1, Camta2, Cand1, Cand2,
Cant1, Canx, Cap1, Cap2, Capn1, Capn10, Capn15, Capn2, Capn3, Capn5, Capn6, Capn7, Capn8, Capns1, Caprin1, Caprin2, Caps2, Capsl, Capstert, Capza1, Capza2, Capzb, Card10, Card11, Card19,
Card6, Carf, Carhsp1, Carinh, Carm1, Carmil1, Carmil3, Carnmt1, Carns1, Cars1, Cars2, Cartpt, Casc3, Casd1, Cask, Caskin2, Casp12, Casp14, Casp2, Casp3, Casp4, Casp6, Casp7, Casp8, Casp8ap2,
Casp9, Casq1, Casr, Cass4, Cast, Castor1, Castor2, Casz1, Cat, Catip, Catsper2, Catsperd, Catspere2, Catsperg1, Catsperh, Cav1, Cav2, Cavin1, Cavin2, Cavin3, Cavin4, Cbarp, Cbfa2t2, Cbfa2t3, Cbfb,
Cbl, Cblb, Cblc, Cbll1, Cbln1, Cbln2, Cbln3, Cbr1, Cbr2, Cbr3, Cbr4, Cbs, Cbx1, Cbx2, Cbx4, Cbx5, Cbx6, Cbx7, Cbx8, Cby1, Cby3, Cc2d1a, Cc2d1b, Cc2d2a, Ccar1,
Ccar2, Ccbe1, Ccdc102a, Ccdc106, Ccdc107, Ccdc110, Ccdc112, Ccdc116, Ccdc117, Ccdc12, Ccdc120, Ccdc122, Ccdc124, Ccdc125, Ccdc126, Ccdc127, Ccdc13, Ccdc134, Ccdc136, Ccdc137, Ccdc138, Ccdc14, Ccdc141, Ccdc146, Ccdc148,
Ccdc149, Ccdc15, Ccdc150, Ccdc157, Ccdc158, Ccdc159, Ccdc160, Ccdc162, Ccdc163, Ccdc167, Ccdc169, Ccdc17, Ccdc170, Ccdc171, Ccdc172, Ccdc174, Ccdc177, Ccdc18, Ccdc180, Ccdc181, Ccdc184, Ccdc186, Ccdc191, Ccdc192, Ccdc22,
Ccdc25, Ccdc28a, Ccdc28b, Ccdc3, Ccdc30, Ccdc32, Ccdc34, Ccdc38, Ccdc39, Ccdc40, Ccdc42, Ccdc43, Ccdc47, Ccdc50, Ccdc51, Ccdc57, Ccdc59, Ccdc6, Ccdc61, Ccdc62, Ccdc63, Ccdc66, Ccdc68, Ccdc69, Ccdc70,
Ccdc71, Ccdc71l, Ccdc73, Ccdc74a, Ccdc77, Ccdc78, Ccdc80, Ccdc81, Ccdc83, Ccdc85a, Ccdc85b, Ccdc85c, Ccdc86, Ccdc87, Ccdc88a, Ccdc88b, Ccdc88c, Ccdc9, Ccdc91, Ccdc92, Ccdc92b, Ccdc93, Ccdc97, Ccdc9b, Ccer1,
Cchcr1, Ccin, Cckbr, Ccl2, Ccl24, Ccl25, Ccl27a, Ccl3, Ccl4, Ccl6, Ccl7, Ccl9, Ccm2, Ccn1, Ccn2, Ccn3, Ccn4, Ccn5, Ccna1, Ccna2, Ccnb1, Ccnb1ip1, Ccnb2, Ccnb3, Ccnc,
Ccnd1, Ccnd2, Ccnd3, Ccndbp1, Ccne1, Ccne2, Ccnf, Ccng1, Ccng2, Ccnh, Ccni, Ccnj, Ccnjl, Ccnk, Ccnl1, Ccnl2, Ccno, Ccnq, Ccnt1, Ccnt2, Ccny, Ccnyl1, Ccp110, Ccpg1, Ccr1,
Ccr10, Ccr4, Ccr5, Ccr7, Ccr8, Ccr9, Ccrl2, Ccs, Ccsap, Ccser1, Ccser2, Cct2, Cct3, Cct4, Cct5, Cct6b, Cct7, Cct8, Ccz1, Cd101, Cd109, Cd14, Cd151, Cd160, Cd164,
Cd180, Cd1d1, Cd2, Cd200, Cd200r1, Cd200r4, Cd209d, Cd22, Cd226, Cd244a, Cd247, Cd248, Cd24a, Cd27, Cd274, Cd276, Cd28, Cd2ap, Cd2bp2, Cd300c, Cd300lf, Cd320, Cd33, Cd34, Cd37,
Cd3d, Cd3e, Cd3g, Cd40, Cd44, Cd46, Cd47, Cd48, Cd5, Cd52, Cd53, Cd55, Cd55b, Cd59a, Cd59b, Cd6, Cd63, Cd68, Cd69, Cd72, Cd80, Cd81, Cd82, Cd83, Cd84,
Cd86, Cd8a, Cd9, Cd93, Cd96, Cd99l2, Cda, Cdadc1, Cdan1, Cdc123, Cdc14a, Cdc14b, Cdc16, Cdc20, Cdc20b, Cdc23, Cdc25a, Cdc25b, Cdc25c, Cdc26, Cdc27, Cdc34, Cdc37, Cdc37l1, Cdc40,
Cdc42, Cdc42bpa, Cdc42bpb, Cdc42bpg, Cdc42ep1, Cdc42ep2, Cdc42ep3, Cdc42ep4, Cdc42ep5, Cdc42se1, Cdc42se2, Cdc45, Cdc50a, Cdc5l, Cdc6, Cdc7, Cdc73, Cdca2, Cdca3, Cdca4, Cdca5, Cdca7, Cdca7l, Cdca8, Cdcp2,
Cdh1, Cdh10, Cdh11, Cdh13, Cdh15, Cdh18, Cdh19, Cdh2, Cdh22, Cdh23, Cdh24, Cdh26, Cdh3, Cdh4, Cdh5, Cdh6, Cdh7, Cdh8, Cdhr1, Cdhr4, Cdin1, Cdip1, Cdipt, Cdiptos, Cdk1,
Cdk10, Cdk11b, Cdk12, Cdk13, Cdk14, Cdk15, Cdk16, Cdk17, Cdk18, Cdk19, Cdk2, Cdk20, Cdk2ap1, Cdk2ap2, Cdk4, Cdk5, Cdk5r1, Cdk5r2, Cdk5rap1, Cdk5rap2, Cdk5rap3, Cdk6, Cdk7, Cdk8, Cdk9,
Cdkal1, Cdkl1, Cdkl2, Cdkl3, Cdkl4, Cdkl5, Cdkn1a, Cdkn1b, Cdkn1c, Cdkn2a, Cdkn2aip, Cdkn2b, Cdkn2c, Cdkn2d, Cdkn3, Cdnf, Cdo1, Cdon, Cdpf1, Cdr1, Cdr2, Cdr2l, Cds1, Cds2, Cdsn,
Cdt1, Cdv3, Cdx1, Cdx4, Cdyl, Cdyl2, Ceacam1, Ceacam19, Ceacam2, Cebpa, Cebpb, Cebpd, Cebpg, Cebpz, Cebpzos, Cecr2, Cela3b, Celf1, Celf2, Celf3, Celf5, Celf6, Celsr1, Celsr2, Celsr3,
Cemip, Cemip2, Cenatac, Cend1, Cenpa, Cenpb, Cenpc1, Cenpe, Cenpf, Cenph, Cenpi, Cenpk, Cenpl, Cenpm, Cenpn, Cenpo, Cenpp, Cenpq, Cenps, Cenpt, Cenpu, Cenpv, Cenpw, Cenpx, Cep104,
Cep112, Cep120, Cep126, Cep128, Cep131, Cep135, Cep152, Cep162, Cep164, Cep170, Cep170b, Cep19, Cep192, Cep20, Cep250, Cep290, Cep295, Cep295nl, Cep350, Cep41, Cep44, Cep55, Cep57, Cep57l1, Cep63,
Cep68, Cep70, Cep72, Cep76, Cep78, Cep83, Cep85, Cep85l, Cep89, Cep95, Cep97, Cept1, Cer1, Cercam, Cerk, Cerkl, Cers1, Cers2, Cers4, Cers5, Cers6, Cert1, Ces1a, Ces2f, Cetn1,
Cetn2, Cetn3, Cetn4, Cfap100, Cfap119, Cfap126, Cfap144, Cfap157, Cfap184, Cfap20, Cfap206, Cfap20dc, Cfap210, Cfap221, Cfap251, Cfap263, Cfap298, Cfap299, Cfap300, Cfap36, Cfap410, Cfap44, Cfap45, Cfap46, Cfap47,
Cfap52, Cfap53, Cfap54, Cfap57, Cfap58, Cfap61, Cfap65, Cfap69, Cfap70, Cfap74, Cfap77, Cfap91, Cfap97, Cfap97d1, Cfap97d2, Cfb, Cfdp1, Cfh, Cfl1, Cfl2, Cflar, Cfp, Cftr, Cgas, Cggbp1,
Cgn, Cgnl1, Cgref1, Cgrrf1, Ch25h, Chac1, Chac2, Chad, Chadl, Chaf1a, Chaf1b, Champ1, Chchd1, Chchd2, Chchd2l2, Chchd3, Chchd4, Chchd5, Chchd6, Chchd7, Chd1, Chd1l, Chd2, Chd3, Chd4,
Chd5, Chd6, Chd7, Chd8, Chd9, Chdh, Chek1, Chek2, Cherp, Chfr, Chga, Chi3l1, Chic1, Chic2, Chid1, Chil5, Chit1, Chka, Chkb, Chm, Chmp1a, Chmp1b2, Chmp2a, Chmp2b, Chmp3,
Chmp4b, Chmp4c, Chmp5, Chmp6, Chmp7, Chn1, Chn2, Chordc1, Chp1, Chpf, Chpf2, Chpt1, Chrac1, Chrd, Chrdl1, Chrdl2, Chrm3, Chrm5, Chrna1, Chrna4, Chrna7, Chrna9, Chrnb2, Chrnb4, Chrnd,
Chrne, Chrng, Chst1, Chst10, Chst11, Chst12, Chst13, Chst14, Chst15, Chst2, Chst3, Chst7, Chst8, Chsy1, Chsy3, Chtf18, Chtf8, Chtop, Chuk, Churc1, Ciao1, Ciao2a, Ciao2b, Ciao3, Ciapin1,
Ciart, Cib1, Cib2, Cib4, Cibar1, Cibar2, Cic, Cidea, Cideb, Cilk1, Cilp2, Cimap1b, Cimap1c, Cimap2, Cimap3, Cimip2b, Cimip3, Cimip5, Cinp, Cip2a, Cipc, Cirbp, Cirsr, Cisd1, Cisd2,
Cisd3, Cish, Cit, Cited1, Cited2, Cited4, Ciz1, CK137956, Ckap2, Ckap2l, Ckap4, Ckap5, Ckb, Cklf, Ckmt1, Cks1b, Cks1brt, Cks2, Clasp1, Clasp2, Clasrp, Clba1, Clca2, Clcc1, Clcf1,
Clcn2, Clcn3, Clcn4, Clcn5, Clcn6, Clcn7, Cldn1, Cldn11, Cldn12, Cldn15, Cldn20, Cldn23, Cldn3, Cldn34c1, Cldn4, Cldn7, Cldn9, Cldnd1, Clec12a, Clec16a, Clec18a, Clec2d, Clec2i, Clec2l, Clec2m,
Clec4e, Clec4g, Clgn, Clhc1, Clic1, Clic3, Clic4, Clic5, Clint1, Clip1, Clip2, Clip3, Clip4, Clk1, Clk2, Clk3, Clk4, Clmp, Cln3, Cln5, Cln6, Cln8, Clnk, Clns1a, Clock,
Clp1, Clpb, Clpp, Clptm1, Clptm1l, Clpx, Clspn, Clstn1, Clstn2, Clstn3, Clta, Cltb, Cltc, Clu, Cluh, Clvs1, Clxn, Clybl, Cmah, Cmas, Cmbl, Cmc1, Cmc2, Cmc4, Cmip,
Cmklr1, Cmklr2, Cmpk1, Cmpk2, Cmss1, Cmtm3, Cmtm4, Cmtm6, Cmtm7, Cmtm8, Cmtr1, Cmtr2, Cmya5, CN725425, Cnbd2, Cnbp, Cndp2, Cnep1r1, Cnga3, Cnga4, Cnih1, Cnih2, Cnih3, Cnih4, Cnksr1,
Cnksr3, Cnn2, Cnn3, Cnnm1, Cnnm2, Cnnm3, Cnnm4, Cnot1, Cnot10, Cnot11, Cnot12, Cnot2, Cnot3, Cnot4, Cnot6, Cnot6l, Cnot7, Cnot8, Cnot9, Cnp, Cnppd1, Cnpy1, Cnpy2, Cnpy3, Cnpy4,
Cnr1, Cnr2, Cnrip1, Cnst, Cntd1, Cntfr, Cntln, Cntn1, Cntn2, Cntn5, Cntnap1, Cntnap2, Cntnap3, Cntnap4, Cntnap5a, Cntnap5b, Cntnap5c, Cntrl, Cntrob, Coa3, Coa4, Coa5, Coa6, Coa7, Coa8,
Coasy, Cobl, Cobll1, Coch, Cog1, Cog2, Cog3, Cog4, Cog5, Cog6, Cog7, Cog8, Coil, Col10a1, Col11a2, Col12a1, Col13a1, Col14a1, Col15a1, Col16a1, Col18a1, Col1a1, Col1a2, Col22a1, Col23a1,
Col26a1, Col27a1, Col2a1, Col3a1, Col4a1, Col4a5, Col5a1, Col5a3, Col6a1, Col6a2, Col6a3, Col6a5, Col7a1, Col8a1, Col8a2, Col9a2, Colec12, Colgalt1, Colgalt2, Colq, Commd1, Commd10, Commd1b, Commd2, Commd3,
Commd4, Commd5, Commd6, Commd7, Commd8, Commd9, Comt, Comtd1, Cop1, Copa, Copb1, Copb2, Cope, Copg1, Copg2, Coprs, Cops2, Cops3, Cops4, Cops5, Cops6, Cops7a, Cops7b, Cops8, Cops9,
Copz1, Coq10b, Coq2, Coq3, Coq4, Coq5, Coq6, Coq7, Coq8a, Coq8b, Coq9, Coro1a, Coro1b, Coro1c, Coro2a, Coro2b, Coro6, Coro7, Cotl1, Cox10, Cox11, Cox14, Cox15, Cox16, Cox17,
Cox18, Cox19, Cox20, Cox4i1, Cox4i2, Cox5a, Cox5b, Cox5b-ps, Cox6a1, Cox6b1, Cox6b2, Cox6c, Cox7a1, Cox7a2, Cox7a2l, Cox7b, Cox7b2, Cox7c, Cox8a, Cox8c, Coxfa4, Coxfa4l2, Coxfa4l3, Cp, Cpa3,
Cpap, Cpd, Cpe, Cpeb1, Cpeb2, Cpeb3, Cpeb4, Cped1, Cplane1, Cplane2, Cplx3, Cpm, Cpne1, Cpne2, Cpne3, Cpne4, Cpne5, Cpne7, Cpne8, Cpne9, Cpox, Cpped1, Cpsf1, Cpsf2, Cpsf3,
Cpsf4, Cpsf4l, Cpsf6, Cpsf7, Cpt1a, Cpt1c, Cpt2, Cptp, Cpxm1, Cpxm2, Cpz, Cr1l, Cr2, Crabp1, Crabp2, Cracd, Cracdl, Cracr2a, Cracr2b, Cradd, Cramp1, Crat, Crb1, Crb2, Crb3,
Crbn, Crcp, Creb1, Creb3, Creb3l1, Creb3l2, Creb3l3, Creb3l4, Creb5, Crebl2, Crebrf, Crebzf, Creg1, Creg2, Creld1, Creld2, Crem, Crhr1, Crhr2, Crim1, Crip1, Crip2, Cript, Cripto, Crisp2,
Crispld2, Crk, Crkl, Crlf1, Crlf2, Crlf3, Crls1, Crmp1, Crnkl1, Crocc, Crot, Crppa, Crtac1, Crtam, Crtap, Crtc1, Crtc2, Crtc3, Crxos, Cry1, Cry2, Cryba4, Crybb2, Crybb3, Crybg1,
Crybg2, Cryga, Crygn, Crygs, Cryl1, Cryz, Cryzl1, Cs, Csdc2, Csde1, Cse1l, Csf1, Csf2, Csf2ra, Csf2rb, Csf2rb2, Csf3r, Csgalnact1, Csgalnact2, Csk, Csmd1, Csnk1a1, Csnk1d, Csnk1g1, Csnk1g2,
Csnk1g3, Csnk2a1, Csnk2a2, Csnk2b, Cspg4, Cspg4b, Cspg5, Cspp1, Csrnp2, Csrnp3, Csrp1, Csrp2, Cst3, Cst7, Cstad, Cstb, Cstdc2, Cstf1, Cstf2, Cstf2t, Cstf3, Ctbp1, Ctbp2, Ctbs, Ctc1,
Ctcf, Ctdnep1, Ctdp1, Ctdsp1, Ctdsp2, Ctdspl, Ctdspl2, Ctf1, Cth, Cthrc1, Ctif, Ctla2a, Ctla2b, Ctla4, Ctnna1, Ctnna2, Ctnna3, Ctnnal1, Ctnnb1, Ctnnbip1, Ctnnbl1, Ctnnd1, Ctnnd2, Ctns, Ctps1
